# aflatoxins-related hepatocellular carcinoma

Organism: Rattus norvegicus
Source: Alliance of Genome Resources disease annotations
Evidence codes: IEP expression pattern

A hepatocellular carcinoma that develops following exposure to aflatoxin.

Associated genes (2):
- Ggt1 (gamma-glutamyltransferase 1): marker, IEP PMID:6133380
- Ephx1 (epoxide hydrolase 1): marker, IEP PMID:6133380

Identifier: DOID:5022
Parent terms: is a hepatocellular carcinoma
